Organism: Caenorhabditis elegans
Source: Gene Ontology annotations
Aspect: molecular function
Evidence codes: IMP mutant phenotype

Genes annotated directly (1):
- laf-1 (ATP-dependent RNA helicase laf-1): enables, IMP PMID:27546789

GO term: RNA strand annealing activity
An activity that facilitates the formation of a complementary double-stranded RNA molecule.
Identifier: GO:0033592
Parent terms: is a single-stranded RNA binding; is a catalytic activity, acting on RNA; is a annealing activity
